GO term: beta-2 adrenergic receptor binding
Species: Bos taurus
Database: Gene Ontology annotations
Description: Binding to a beta-2 adrenergic receptor.
Identifier: GO:0031698
Parent terms: is a adrenergic receptor binding
Aspect: molecular function
Evidence codes: IBA biological aspect of ancestor; IEA electronic annotation

Genes annotated directly (3):
- AKAP5 (A-kinase anchoring protein 5): enables, IBA
- NEDD4 (NEDD4 E3 ubiquitin protein ligase): enables, IEA
- NHERF1 (NHERF family PDZ scaffold protein 1): enables, IEA
